# NuRD complex binding

Organism: Rattus norvegicus
Source: Gene Ontology annotations
Aspect: molecular function
Evidence codes: IEA electronic annotation; ISO sequence orthology

Binding to a NuRD complex.

Genes annotated directly (3):
- Zfp827 (zinc finger protein 827): enables, IEA; ISO
- Pwwp2a (PWWP domain containing 2A): enables, IEA; ISO
- Pwwp2b (PWWP domain containing 2B): enables, IEA; ISO

Identifier: GO:0120325
Parent terms: is a protein-containing complex binding
